TG(18:1(11Z)/20:2n6/18:4(6Z,9Z,12Z,15Z))
Homo sapiens, Harmonizome dataset HMDB Metabolites of Enzymes

Link: http://www.hmdb.ca/metabolites/HMDB49444
Set type: metabolite
Association: protein-metabolite associations by manual literature curation
Measurement: association by literature curation

Genes (34):
APOA5, APOE, CETP, MOGAT3, P4HB, DGAT1, PNPLA4, CES1, APOA4, CEL, APOC3, CD36, PNLIPRP1, LIPF, PNLIP, LIPG, PLB1, APOB, CPT1B, LIPE, MGLL, MOGAT2, PNPLA3, MTTP, PNLIPRP2,
CPT1A, MOGAT1, CPT2, LIPC, DGAT2, LIPA, SLC27A1, LPL, APOA1
